Organism: Homo sapiens
Source: Enrichr library Virus-Host PPI P-HIPSTer 2020
Set type: human proteins that interact, or are predicted to interact, with a virus or viral protein
Resource: http://phipster.org/

Genes (451):
TRPC4, ABLIM2, ANKRD19P, GRK5, POTEM, PPP1CC, ANKRD50, CASP4, IKBKB, ASAP3, MIB2, TONSL, ASAP2, CDKN2D, NFKBIL1, AP2B1, RBPJ, ANKRD6, ANKRD20A3P, CSNK2A1, AGAP2, MARK3, TUBA3C, KIDINS220, TEX14,
MAP4K3, PLA2G6, ANKRD24, GAK, RIPK4, ANKRD27, ANKRD35, CDK5, ANKRD36B, PRKCQ, ANKRD63, OSTF1, PPP1R12B, PPP2CA, MAST4, CCDC144BP, TNKS, MINK1, POTED, STAT3, TRPC7, PPP1R12A, MELK, ANKRD30B, CAMTA1,
SPIC, ANKRD39, CASP7, CDKN2A, AP2A2, ABTB2, PPP1CA, ILK, PRKAA1, POTEI, AGAP1, SGK1, ARAP1, ANKRD49, PPP1R16A, PPP1R13L, CASP10, NFKBIB, FEM1B, ELK3, ANKS3, GABPA, NUDT12, PLK2, TRPV2,
STAT1, CDKN2C, USH1G, ASB15, HECTD1, ANKRD52, NEK3, LHX8, CASKIN1, PHKG2, ATM, BRCA1, ANKRD40, RPL24, AP1G2, BCOR, PPP1R12C, MASTL, TUBB4B, MAP3K4, POTEB, MAP3K12, A8MQB9, YWHAZ, PLK3,
GGA1, KANK1, TUBB, CCDC144A, RIPK3, FEM1A, BCL3, DYRK1B, ANKRD13C, ANKS4B, PPP1R13B, PRKCD, ANKMY1, NFATC3, MAPK12, TRPV6, Q5T2P9, CDK20, POTEG, SCEL, STK4, CDKN2B, POTEA, ANKRD42, TNNI3K,
PAK2, PAK1, CDKL3, AR, MTPN, PLK1, MAPK14, ANKRD18B, ACBD6, TUBB8, ANKRD13B, TRPC5, LIMS2, RXRA, PCGF6, AGAP5, ANKRD44, PSKH2, ABTB1, NIM1K, ASB10, RNF5, PDPK2P, TBCK, ANKRD18A,
ASZ1, MAP4K1, ASB14, NRBP1, RFXANK, ESR1, MAPK1, ASB9, TRIM5, CASP14, IBTK, ANKRD20A4P, RELB, ASB5, FYN, ANKIB1, CLIP3, OTC, ANK3, PKN3, ANKRD61, ANKZF1, LIMD1, ERBB3, ANKRD11,
SLF1, GGA2, ANKRD37, PPP1R27, SHANK1, TRIM10, ASB12, MIB1, KANK2, PSMD4, ANKRD2, PSMD10, LMTK3, TUBA1C, APP, POTEF, ANKLE2, KANK3, NOTCH1, AP2A1, ASB2, OSBPL1A, RAB23, FN1, ANKRD23,
CASP3, NOTCH3, MYO16, ANKAR, DGKZ, NFKB2, PSMC1, FEM1C, PLXNA3, CAMTA2, MAPK3, NFATC2, WTIP, PRPF19, CILK1, TUBB2A, CDK4, ANKRD55, YWHAG, TRIB2, POTEC, ANKRD62, TAP2, HSPA4, ANKRD12,
ANKRD20A2P, CASP9, SNCAIP, ANKRD10, CASP1, ANKRD65, ASAP1, CDK6, ASB1, NEK2, UACA, ABTB3, RNASEL, ANKS1A, AURKA, ASPG, SHANK3, ANKRD1, MYO3B, CDK1, ACAP3, PPP1CB, ASB3, PRICKLE2, EP300,
MAP3K11, MAPK8, ANKRD36C, ANKS6, TLK2, TRIM28, MAPK11, ESPNL, PKHD1, TANC2, REL, ANK2, TRPC1, ASB16, PRKACA, GRB2, ASB13, GRK1, ZDHHC13, ANKRD33B, ANKMY2, NFKBID, TRPC6, ACAP1, ANKS1B,
CASP8, MAP4K5, ANKRD16, ANKDD1A, ANKRD66, MAP3K13, CCDC144CP, RAG1, NLK, TUBB6, NOTCH4, CTTNBP2, GABPB1, TSSK1B, PRKX, ANKRD34B, YWHAE, ASB6, ELK4, CASKIN2, ANKRD34A, ANKEF1, GLS, RNF138, TANC1,
RB1, NR3C1, POTEJ, ADAP1, GIT1, KRIT1, ANKRD22, ANKRD9, TUBA3E, GABPB2, LRRK1, ESPN, DCLK3, ANKRD20A1, ANKRD45, ANKRD7, ASB4, ASB8, CHFR, TUBA1A, RNF113B, GSK3B, STK32C, ANKFY1, A8MYG8,
ANKRD33, ANKK1, ANKDD1B, INVS, ANKRD20A5P, BCORL1, ANKRD60, NCK1, ANKRD26P1, TUBB4A, UBD, CASP5, POTEE, YWHAQ, PPP1R16B, ANKRD26, ANKRD29, ANKRA2, ANKRD53, MAPK15, TSSK4, MAP3K10, GLS2, BARD1, IKBKE,
RAI14, CLIP4, ANKLE1, ANKRD17, MAPK7, AGAP4, HIPK3, ANKRD36, CLPB, MAK, FANK1, TRPV5, AGAP6, HACE1, AP1B1, GGA3, AGAP11, TUBA1B, ISL1, OXSR1, LRRK2, CDK2, NFKBIE, CASP2, ANKFN1,
TNKS2, EHMT1, ANKRD30A, AGAP7P, HIPK4, ANKRD34C, TP73, KANK4, ANKRD31, ASB7, TRPV3, HIPK1, ASB11, NFATC1, TP53, GPANK1, NFKB1, POTEH, EZR, YWHAB, ANKRD54, SRC, SOWAHB, TSSK6, ANK1,
Q5SRD3, ASB18, TSSK3, SOWAHC, ACAP2, EGFR, ERBB2, TUBA8, MPHOSPH8, NOTCH2, CSNK1A1, BANK1, TRPA1, UBC, AGAP3, LTN1, POTEB2, ANKHD1, TRANK1, NFKBIA, DGKI, PRKCI, ZDHHC17, ANKRD13A, SOWAHD,
GIT2, ANKRD20A8P, NFKBIZ, EHMT2, DZANK1, TUBB2B, ANKRD28, MAPK13, TP53BP2, GATA6, ETS2, CBL, CHUK, NRARP, SQSTM1, PEX10, ANKRD46, PRICKLE1, ANKRD30BL, AP1G1, RELA, PAK3, YWHAH, DAPK1, PRKCA,
TUBA4B

Gene set: Monkeypox virus Zaire-96-I-16 J3L (gene: J3L)
